Compound: 5-Methoxy-N,N-dimethyltryptamine
Species: Homo sapiens
Database: DSigDB
Evidence: ChEMBL activity

Targets (2):
- CYP1A2 (cytochrome P450 family 1 subfamily A member 2): AC50 15848.9 nM
- HTR1A (5-hydroxytryptamine receptor 1A): EC50 197.0 nM
